# positive regulation of protein linear polyubiquitination

Organism: Rattus norvegicus
Source: Gene Ontology annotations
Aspect: biological process
Evidence codes: IEA electronic annotation; ISO sequence orthology; ISS sequence or structural similarity

Any process that activates or increases the frequency, rate or extent of protein linear polyubiquitination.

Genes annotated directly (2):
- Prkn (parkin RBR E3 ubiquitin protein ligase): involved in, IEA; ISO
- Xiap (X-linked inhibitor of apoptosis): involved in, ISS; ISO

Identifier: GO:1902530
Synonyms: up regulation of protein linear polyubiquitination; up-regulation of protein linear polyubiquitination; upregulation of protein linear polyubiquitination
Parent terms: is a regulation of protein linear polyubiquitination; is a positive regulation of protein polyubiquitination
Regulates: positively regulates protein linear polyubiquitination
